Organism: Canis lupus familiaris
Source: Gene Ontology annotations
Aspect: molecular function
Evidence codes: IBA biological aspect of ancestor; IEA electronic annotation

Genes annotated directly (5):
- P4HA1 (prolyl 4-hydroxylase subunit alpha 1): enables, IEA; IBA
- P4HA2 (prolyl 4-hydroxylase subunit alpha 2): enables, IEA
- P4HA3 (prolyl 4-hydroxylase subunit alpha 3): enables, IEA; IBA
- P4HB (prolyl 4-hydroxylase subunit beta): contributes to, IEA
- P4HTM (prolyl 4-hydroxylase, transmembrane): enables, IEA

GO term: procollagen-proline 4-dioxygenase activity
Catalysis of the reaction: procollagen L-proline + 2-oxoglutarate + O2 = procollagen trans-4-hydroxy-L-proline + succinate + CO2.
Identifier: GO:0004656
Synonyms: procollagen-proline,2-oxoglutarate-4-dioxygenase activity
Parent terms: is a procollagen-proline dioxygenase activity; is a peptidyl-proline 4-dioxygenase activity
